microRNA set: RNF34
Species: Homo sapiens
Database: miEAA, NPInter mature

microRNAs (25):
hsa-miR-342-3p, hsa-miR-1248, hsa-miR-1237-3p, hsa-miR-520d-5p, hsa-miR-939-5p, hsa-miR-616-3p, hsa-miR-943, hsa-miR-488-3p, hsa-miR-542-3p, hsa-miR-203a-3p, hsa-miR-1244, hsa-miR-4307, hsa-miR-409-3p, hsa-miR-4299, hsa-miR-3182, hsa-miR-520e-3p, hsa-miR-2114-3p, hsa-miR-134-5p, hsa-miR-520a-5p, hsa-miR-3118, hsa-miR-520c-3p, hsa-miR-302d-3p, hsa-miR-30b-3p, hsa-miR-33b-3p, hsa-miR-33a-3p
